Organism: Canis lupus familiaris
Source: Gene Ontology annotations
Aspect: biological process
Evidence codes: IEA electronic annotation

Genes annotated directly (1):
- ACVR1 (activin A receptor type 1): involved in, IEA

GO term: endocardial cushion cell fate commitment
The commitment of a cell to an endocardial cushion cell fate and its capacity to differentiate into an endocardial cushion cell.
Identifier: GO:0061445
Parent terms: is a endocardial cell fate commitment; part of endocardial cushion cell differentiation
